PLPP1 (Homo sapiens): relations recorded in curated interaction databases

PLPP1 interacts with APP (IntAct) [PMID 32814053]; CAMK2A (IntAct) [PMID 32814053]; CAMK4 (HPRD) [PMID 10681496]; CASP1 (IntAct) [PMID 32814053]; CHRNA4 (BioGRID) [PMID 33961781]; CREB3 (IntAct/BioGRID) [PMID 21516116, 31515488]; CSNK1D (IntAct) [PMID 32814053]; FAHD1 (BioGRID) [PMID 21988832]; FXYD1 (HPRD) [PMID 10087003]; GPR42 (IntAct/BioGRID) [PMID 32296183]; HNRNPL (BioGRID) [PMID 28611215]; IGF2BP2 (BioGRID) [PMID 22939629]; ILF3 (BioGRID) [PMID 22939629]; LAMP3 (BioGRID) [PMID 34079125]; PLPP2 (BioGRID) [PMID 18215144, 33961781]; PLPP3 (BioGRID) [PMID 18215144]; PRKACA (IntAct) [PMID 32814053]; PSEN1 (IntAct) [PMID 32814053]; RAB2A (BioGRID) [PMID 34079125]; SSMEM1 (IntAct/BioGRID) [PMID 32296183]; STRN3 (HPRD) [PMID 10681496]; TGIF1 (IntAct) [PMID 32814053]; TRIM68 (IntAct/BioGRID) [PMID 28514442, 33961781].